# MCM complex

Organism: Bos taurus
Source: Gene Ontology annotations
Aspect: cellular component
Evidence codes: IBA biological aspect of ancestor; IEA electronic annotation; ISS sequence or structural similarity

A hexameric protein complex required for the initiation and regulation of DNA replication.

Genes annotated directly (11):
- MCM7 (minichromosome maintenance complex component 7): part of, IEA; ISS; IBA
- MCM2 (minichromosome maintenance complex component 2): part of, IEA
- MCM5 (minichromosome maintenance complex component 5): part of, IEA; IBA
- MCM3 (minichromosome maintenance complex component 3): part of, IEA; ISS; IBA
- TONSL (tonsoku like, DNA repair protein): colocalizes with, IEA; ISS
- MMS22L (MMS22 like, DNA repair protein): colocalizes with, ISS
- MCM8 (minichromosome maintenance 8 homologous recombination repair factor): part of, IEA; IBA
- MCM9 (minichromosome maintenance 9 homologous recombination repair factor): part of, IBA
- MCMBP (minichromosome maintenance complex binding protein): colocalizes with, IEA; ISS
- MCM4 (minichromosome maintenance complex component 4): part of, IEA
- MCM6 (minichromosome maintenance complex component 6): part of, IEA; IBA; ISS

Identifier: GO:0042555
Synonyms: mini-chromosome maintenance complex
Parent terms: is a protein-containing complex
Child terms with annotated genes: MCM8-MCM9 complex (2)
